Organism: Rattus norvegicus
Source: Gene Ontology annotations
Aspect: cellular component
Evidence codes: EXP inferred from experiment; IBA biological aspect of ancestor; IDA direct assay; IEA electronic annotation; ISO sequence orthology; ISS sequence or structural similarity; NAS non-traceable author statement; TAS traceable author statement

Genes annotated directly (77):
- Ephx2 (epoxide hydrolase 2): is active in, IBA | located in, IDA PMID:3181162; TAS PMID:8349641; IEA; ISO
- Fdps (farnesyl diphosphate synthase): located in, IDA PMID:10484604; IDA PMID:17180682; IDA PMID:8188698; ISO
- Acaa1a (acetyl-CoA acyltransferase 1A): is active in, IBA; ISO | located in, IDA PMID:14561759; EXP PMID:1680677; EXP PMID:2210380; IDA PMID:9325339; 2 more
- Pex5 (peroxisomal biogenesis factor 5): located in, IDA PMID:11397814; IDA PMID:11415446; ISO
- Acox2 (acyl-CoA oxidase 2): is active in, IBA | located in, IDA PMID:1400324; IDA PMID:14561759; IDA PMID:8654595; IDA PMID:8947475; 2 more
- Baat (bile acid CoA:amino acid N-acyltransferase): is active in, IBA | located in, IDA PMID:12951368; IDA PMID:14561759; IDA PMID:17256745; IEA; 1 more
- Crot (carnitine O-octanoyltransferase): is active in, IBA | located in, IDA PMID:6630173; IEA; ISO
- Eci2 (enoyl-CoA delta isomerase 2): located in, IDA PMID:11781327; ISO
- Rida (reactive intermediate imine deaminase A): located in, IDA PMID:17416349; IEA
- Slc27a2 (solute carrier family 27 member 2): located in, IDA PMID:8939997; ISO
- Lonp2 (lon peptidase 2, peroxisomal): is active in, IBA | located in, IDA PMID:14561759; IEA; ISO
- Hao2 (hydroxyacid oxidase 2): located in, IDA PMID:14561759; IEA; ISO
- Gbf1 (golgi brefeldin A resistant guanine nucleotide exchange factor 1): located in, IDA PMID:10402461
- Sod1 (superoxide dismutase 1): is active in, IBA | located in, IDA PMID:19686298; IEA; ISO
- Amacr (alpha-methylacyl-CoA racemase): located in, IDA PMID:11060359; IDA PMID:14561759; IEA; ISO
- Acsl4 (acyl-CoA synthetase long-chain family member 4): located in, IDA PMID:12147264
- Pex2 (peroxisomal biogenesis factor 2): located in, IDA PMID:14561759
- Abcd3 (ATP binding cassette subfamily D member 3): located in, IDA PMID:10366717; NAS PMID:1968461; IEA; ISO
- Hsd17b4 (hydroxysteroid (17-beta) dehydrogenase 4): is active in, IBA | located in, IDA PMID:14561759; IDA PMID:16484321; IEA; ISO
- Agps (alkylglycerone phosphate synthase): is active in, IBA | located in, IDA PMID:14561759; IDA PMID:2340111; TAS PMID:2340111; IEA; 1 more
- Mff (mitochondrial fission factor): is active in, IBA | located in, ISS; IEA; ISO
- Pipox (pipecolic acid and sarcosine oxidase): is active in, ISO | located in, ISO
- Hao1 (hydroxyacid oxidase 1): located in, IDA PMID:10777549; IEA; ISO
- Szt2 (SZT2 subunit of KICSTOR complex): is active in, IBA | located in, IEA; ISO; ISS (part of neuron) PMID:20045724
- Ech1 (enoyl-CoA hydratase 1): located in, IDA PMID:11278886; IDA PMID:9417087; IEA
- Agxt (alanine--glyoxylate aminotransferase): is active in, IBA | located in, IDA PMID:10739960; IDA PMID:14561759; IDA PMID:3900009; TAS PMID:7813517; 3 more
- Mvd (mevalonate diphosphate decarboxylase): located in, IDA PMID:12081138
- Acbd5 (acyl-CoA binding domain containing 5): is active in, IBA | located in, ISO
- Phyh (phytanoyl-CoA 2-hydroxylase): is active in, IBA | located in, IDA PMID:10588950; IDA PMID:14561759; IEA; ISO
- Acat2 (acetyl-CoA acetyltransferase 2): located in, TAS PMID:10806397
- Akap11 (A-kinase anchoring protein 11): located in, IDA PMID:8621616; IEA
- Acaa1b (acetyl-Coenzyme A acyltransferase 1B): is active in, IBA | located in, EXP PMID:10064897; IDA PMID:11931631; IEA
- Acox3 (acyl-CoA oxidase 3, pristanoyl): is active in, IBA | located in, IDA PMID:1400324; IDA PMID:14561759; IDA PMID:8654595; IEA; 1 more
- Pex19 (peroxisomal biogenesis factor 19): located in, IDA PMID:10704444; IEA; ISO
- Idi1 (isopentenyl-diphosphate delta isomerase 1): is active in, IBA | located in, IDA PMID:9228075; ISS; IEA; ISO
- Tmem135 (transmembrane protein 135): located in, IDA PMID:17522052; IEA; ISO
- Mvk (mevalonate kinase): located in, IDA PMID:1312092; IDA PMID:17180682; IDA PMID:7904598
- Abcd1 (ATP binding cassette subfamily D member 1): located in, IDA (part of liver) PMID:10640429; IDA PMID:25043761; IEA; ISO
- Cat (catalase): is active in, IBA; ISO | located in, IDA PMID:14561759; IEA; ISO
- Dnm1l (dynamin 1-like): located in, IDA PMID:12499366; ISS; IEA; ISO
- Pex3 (peroxisomal biogenesis factor 3): located in, IDA PMID:14561759; IEA; ISO
- Tkt (transketolase): located in, IDA PMID:16116031
- Ccdc33 (coiled-coil domain containing 33): is active in, IBA | located in, ISO
- Urad (ureidoimidazoline (2-oxo-4-hydroxy-4-carboxy-5-) decarboxylase): is active in, IBA; ISO | located in, IEA
- Pecr (peroxisomal trans-2-enoyl-CoA reductase): is active in, IBA | located in, IDA PMID:14561759; ISS; IEA; ISO
- Gnpat (glyceronephosphate O-acyltransferase): located in, IDA PMID:14561759; IEA; ISO
- Ehhadh (enoyl-CoA hydratase and 3-hydroxyacyl CoA dehydrogenase): is active in, IBA | located in, IDA PMID:11781327; IDA PMID:14561759; IDA PMID:16781659; IEA; 1 more
- Pex13 (peroxisomal biogenesis factor 13): located in, IDA PMID:11397814; IEA; ISO
- Mgat4a (alpha-1,3-mannosyl-glycoprotein 4-beta-N-acetylglucosaminyltransferase A): located in, ISS
- Abcd2 (ATP binding cassette subfamily D member 2): located in, IDA PMID:25043761; IEA; ISO
- Acot8 (acyl-CoA thioesterase 8): located in, IDA PMID:11785945; ISO
- Nos2 (nitric oxide synthase 2): located in, IDA (part of hepatocyte; part of Kupffer cell) PMID:12085352; IDA PMID:16172396; ISO
- Xdh (xanthine dehydrogenase): is active in, IDA (part of cell; part of liver parenchyma) PMID:3443108; IDA PMID:3443108 | located in, IDA PMID:3443108; IEA
- Dao (D-amino-acid oxidase): located in, ISS
- Uox (urate oxidase): is active in, IBA | located in, IDA PMID:14561759; IDA PMID:3194410; IEA
- Acad11 (acyl-CoA dehydrogenase family, member 11): located in, IDA PMID:14561759; IEA; ISO
- Pex12 (peroxisomal biogenesis factor 12): located in, IDA PMID:11397814; ISO
- Tysnd1 (trypsin like peroxisomal matrix peptidase 1): is active in, IBA | located in, IEA; ISS; ISO
- Prdx5 (peroxiredoxin 5): is active in, IBA | located in, IDA PMID:14561759; ISO
- Pex14 (peroxisomal biogenesis factor 14): located in, IDA PMID:11397814; IDA PMID:14561759; ISS; IEA; 1 more
- Decr2 (2,4-dienoyl-CoA reductase 2): is active in, IBA | located in, EXP PMID:10333503; IDA PMID:14561759; IEA; ISO
- Urah (urate (5-hydroxyiso-) hydrolase): is active in, IEA | located in, IEA
- Crat (carnitine O-acetyltransferase): is active in, IBA | located in, TAS PMID:15155769; IEA; ISO
- Acox1 (acyl-CoA oxidase 1): is active in, IBA; ISO | located in, IDA PMID:11872165; IDA PMID:1400324; IEA; ISS; 1 more
- Pxmp2 (peroxisomal membrane protein 2): located in, IDA PMID:10366717
- Isoc1 (isochorismatase domain containing 1): located in, IDA PMID:14561759
- Nudt7 (nudix hydrolase 7): is active in, IBA; ISO | located in, ISO
- Idh1 (isocitrate dehydrogenase (NADP(+)) 1): is active in, IBA | located in, IDA PMID:14561759; IEA; ISO
- Hacl1 (2-hydroxyacyl-CoA lyase 1): is active in, IBA | located in, IDA PMID:10468558; IEA; ISO
- Syt7 (synaptotagmin 7): located in, ISS; ISO
- Acnat2 (acyl-coenzyme A amino acid N-acyltransferase 2): is active in, IBA | located in, ISS; IEA
- Mlycd (malonyl-CoA decarboxylase): located in, IDA PMID:10455107; IDA PMID:16298369; IEA; ISO
- Ddo (D-aspartate oxidase): is active in, ISO | located in, IDA PMID:12209855; IDA PMID:1991137; IEA; ISO
- Plaat3 (phospholipase A and acyltransferase 3): located in, ISS; ISO
- Scp2 (sterol carrier protein 2): is active in, IBA | located in, IDA PMID:14561759; EXP PMID:8063752; IDA PMID:9325339; ISS; 2 more
- Dhrs4 (dehydrogenase/reductase 4): is active in, IBA | located in, IDA PMID:10333503; ISS; IEA; ISO
- Fis1 (fission, mitochondrial 1): located in, IDA PMID:14561759; IEA; ISO

Genes annotated directly: located in, ISS; IEA; ISO (6):
- Hmgcl (3-hydroxy-3-methylglutaryl-CoA lyase)
- Hsdl2 (hydroxysteroid dehydrogenase like 2)
- Kcnip4 (potassium voltage-gated channel interacting protein 4)
- Mavs (mitochondrial antiviral signaling protein)
- Nudt19 (nudix hydrolase 19)
- Pnpla8 (patatin like domain 8, phospholipase A2)

Genes annotated directly: located in, IEA; ISO (25):
- LOC134482635 (isopentenyl-diphosphate delta-isomerase 2-like)
- Sting1 (stimulator of interferon response cGAMP interactor 1)
- LOC134484812 (isopentenyl-diphosphate delta-isomerase 2-like)
- Pex11g (peroxisomal biogenesis factor 11 gamma)
- Pex16 (peroxisomal biogenesis factor 16)
- LOC134482634 (isopentenyl-diphosphate delta-isomerase 2-like)
- Ptgr3 (prostaglandin reductase 3)
- Far1 (fatty acyl CoA reductase 1)
- Ide (insulin degrading enzyme)
- Mtarc2 (mitochondrial amidoxime reducing component 2)
- Pex1 (peroxisomal biogenesis factor 1)
- Idh2 (isocitrate dehydrogenase (NADP(+)) 2)
- Far2 (fatty acyl CoA reductase 2)
- Lacc1 (laccase domain containing 1)
- Pxmp4 (peroxisomal membrane protein 4)
- Pex11b (peroxisomal biogenesis factor 11 beta)
- Idi2 (isopentenyl-diphosphate delta isomerase 2)
- Pex11a (peroxisomal biogenesis factor 11 alpha)
- Idi2-ps1 (isopentenyl-diphosphate delta isomerase 2, pseudogene 1)
- Marf1 (meiosis regulator and mRNA stability factor 1)
- Slc25a17 (solute carrier family 25 member 17)
- Pex10 (peroxisomal biogenesis factor 10)
- Mul1 (mitochondrial E3 ubiquitin protein ligase 1)
- Pex6 (peroxisomal biogenesis factor 6)
- LOC134482631 (isopentenyl-diphosphate delta-isomerase 2-like)

Genes annotated directly: located in, IEA (8):
- Acoxl (acyl-CoA oxidase-like)
- Dhrs2 (dehydrogenase/reductase 2)
- Eci3 (enoyl-Coenzyme A delta isomerase 3)
- Idi2l3 (isopentenyl-diphosphate delta isomerase 2 like 3)
- LOC102550988 (isopentenyl-diphosphate delta-isomerase 2-like)
- LOC134482779 (isopentenyl-diphosphate delta-isomerase 2-like)
- LOC134485113 (meiosis regulator and mRNA stability factor 1-like)
- Podn (podocan)

Genes annotated directly: located in, ISO (18):
- Abcd4 (ATP binding cassette subfamily D member 4)
- Acot5 (acyl-CoA thioesterase 5)
- Aldh3a2 (aldehyde dehydrogenase 3 family, member A2)
- Cd33 (CD33 molecule)
- Depp1 (DEPP autophagy regulator 1)
- Dhrs7b (dehydrogenase/reductase 7B)
- Mpv17 (mitochondrial inner membrane protein MPV17)
- Mpv17l (MPV17 mitochondrial inner membrane protein like)
- Myo5a (myosin VA)
- Pex26 (peroxisomal biogenesis factor 26)
- Pex7 (peroxisomal biogenesis factor 7)
- Plaat1 (phospholipase A and acyltransferase 1)
- Pmvk (phosphomevalonate kinase)
- Pxt1 (peroxisomal testis enriched protein 1)
- Slc22a21 (solute carrier family 22 (organic cation transporter), member 21)
- Trim37 (tripartite motif-containing 37)
- Vim (vimentin)
- Vwa8 (von Willebrand factor A domain containing 8)

Genes annotated directly: is active in, IBA | located in, IEA; ISO (4):
Acot4, Acot3, Gstk1, Nudt12

Genes annotated directly: is active in, IBA | located in, IEA (4):
Idi2l2, LOC102551575, LOC120097764, LOC134482866

Genes annotated directly: is active in, IBA (5):
- Acbd5l1 (acyl-CoA binding domain containing 5 like 1)
- Acot1 (acyl-CoA thioesterase 1)
- Acot2 (acyl-CoA thioesterase 2)
- Nudt17 (nudix hydrolase 17)
- Pik3c3 (phosphatidylinositol 3-kinase, catalytic subunit type 3)

Shown not to apply (9):
- Abcd4 : located in, ISO
- Acat1 (acetyl-CoA acetyltransferase 1): located in, IDA PMID:17180682
- Acsbg1 (acyl-CoA synthetase bubblegum family member 1): located in, ISO
- Mpv17 : located in, ISO
- Mvd : located in, ISO
- Mvk : located in, ISO
- Pmvk : located in, ISO
- Pomc (proopiomelanocortin)
- Tirap (TIR domain containing adaptor protein): located in, ISO

Further genes annotated to more specific terms (22):
- Acsl1 (acyl-CoA synthetase long-chain family member 1)
- Acsl3 (acyl-CoA synthetase long-chain family member 3)
- Acsl6 (acyl-CoA synthetase long-chain family member 6)
- Arf1 (ARF GTPase 1)
- Atad1 (ATPase family, AAA domain containing 1)
- Atm (ATM serine/threonine kinase)
- Cav1 (caveolin 1)
- Crym (crystallin, mu)
- Fabp1 (fatty acid binding protein 1)
- Fndc5 (fibronectin type III domain containing 5)
- Hmgcr (3-hydroxy-3-methylglutaryl-CoA reductase)
- Hspd1 (heat shock protein family D (Hsp60) member 1)
- Marchf5 (membrane associated ring-CH-type finger 5)
- Mgst1 (microsomal glutathione S-transferase 1)
- Nbr1 (NBR1, autophagy cargo receptor)
- Paox (polyamine oxidase)
- Pex5l (peroxisomal biogenesis factor 5-like)
- Pjvk (pejvakin)
- Pomc (proopiomelanocortin)
- Prdx1 (peroxiredoxin 1)
- Rab8b (RAB8B, member RAS oncogene family)
- Tmem35a (transmembrane protein 35A)

GO term: peroxisome
A small organelle enclosed by a single membrane, and found in most eukaryotic cells. Contains peroxidases and other enzymes involved in a variety of metabolic processes including free radical detoxification, lipid catabolism and biosynthesis, and hydrogen peroxide metabolism.
Identifier: GO:0005777
Parent terms: is a microbody
Child terms with annotated genes: peroxisomal membrane (59); peroxisomal matrix (32)
